Organism: Caenorhabditis elegans
Source: Gene Ontology annotations
Aspect: biological process
Evidence codes: IBA biological aspect of ancestor

Genes annotated directly (2):
- pwp-1 (WD_REPEATS_REGION domain-containing protein): involved in, IBA
- Y32H12A.8 (WDR59/RTC1-like RING zinc finger domain-containing protein): involved in, IBA

GO term: positive regulation of transcription of nucleolar large rRNA by RNA polymerase I
Any process that activates or increases the frequency, rate or extent of transcription of nuclear large rRNA mediated by RNA polymerase I.
Identifier: GO:1901838
Synonyms: activation of transcription of nuclear rRNA large Pol I transcript; positive regulation of transcription of nuclear large rRNA transcript from RNA polymerase I promoter; positive regulation of transcription of nuclear rRNA large Pol I transcript; up regulation of transcription of nuclear large rRNA transcript from RNA polymerase I promoter; up regulation of transcription of nuclear rRNA large Pol I transcript; up-regulation of transcription of nuclear large rRNA transcript from RNA polymerase I promoter
Parent terms: is a positive regulation of transcription by RNA polymerase I; is a regulation of transcription of nucleolar large rRNA by RNA polymerase I
Regulates: positively regulates nucleolar large rRNA transcription by RNA polymerase I
